Organism: Mus musculus
Source: Gene Ontology annotations
Aspect: biological process
Evidence codes: IDA direct assay; IGI genetic interaction

Genes annotated directly (2):
- Ryk (receptor-like tyrosine kinase): involved in, IGI with Wnt5a (occurs in midbrain) PMID:23517308
- Wnt5a (WNT family member 5A): involved in, IDA PMID:21106844; IDA (occurs in midbrain) PMID:23517308

GO term: chemorepulsion of dopaminergic neuron axon
The process in which a dopaminergic neuron growth cone is directed to a specific target site in response to a repulsive chemical cue.
Identifier: GO:0036518
Synonyms: chemorepulsion of DA axon
Parent terms: is a chemorepulsion of axon; part of dopaminergic neuron axon guidance
